# chlordane CTD 00005630

Organism: Homo sapiens
Source: Enrichr library DSigDB
Set type: genes related to a drug: targets, kinase assay hits, perturbation signatures and literature links
Resource: http://tanlab.ucdenver.edu/DSigDB/DSigDBv1.0/

Genes (20):
- ESRRA (estrogen related receptor alpha)
- NR1I2 (nuclear receptor subfamily 1 group I member 2)
- AR (androgen receptor)
- CYP19A1 (cytochrome P450 family 19 subfamily A member 1)
- SLC22A1 (solute carrier family 22 member 1)
- ABCC2 (ATP binding cassette subfamily C member 2)
- ABCB1 (ATP binding cassette subfamily B member 1)
- SLC10A1 (solute carrier family 10 member 1)
- RARG (retinoic acid receptor gamma)
- CYP2B6 (cytochrome P450 family 2 subfamily B member 6)
- CXCL8 (C-X-C motif chemokine ligand 8)
- ESR1 (estrogen receptor 1)
- RB1 (RB transcriptional corepressor 1)
- ABCG2 (ATP binding cassette subfamily G member 2 (JR blood group))
- TSHR (thyroid stimulating hormone receptor)
- CYP3A4 (cytochrome P450 family 3 subfamily A member 4)
- ESR2 (estrogen receptor 2)
- CYP26A1 (cytochrome P450 family 26 subfamily A member 1)
- RARB (retinoic acid receptor beta)
- NFE2L2 (NFE2 like bZIP transcription factor 2)
